ETV6 (ETS variant transcription factor 6)
Homo sapiens, ChEA3 tissue library, hematopoietic

Content: genes co-expressed with the factor in samples of this tissue

Co-expressed genes (300):
CTB-60B18.17, OR13A1, CAND2, SPIDR, CCND3P1, AC009237.11, PARP12, CRY1, ZMYND8, CFAP96, LL0XNC01-240C2.1, KRT17P7, CTD-2377D24.2, AKAP12, RP11-673D15.9, ARSD, CBLB, SMG1P3, AC066615.1, RP11-483G21.3, RP11-753B7.2, AC109829.2, AL137860.1, PDZK1, SMIM22,
SLC30A2, SELENOT, NARS1, SYNPO2L, ATP1A2, SOS2, SMIM7, H2BW2, ADRB3, HAT1, KATNBL1, ING5, ZIK1, MYH7B, ESR2, GNA11, AK3, RP11-245G13.1, CTC-454I21.3, RAB33B, RPS11P1, NPFFR1, KRT17P5, MICU2, RPL6P29,
MDM4, TJP2, CHIC2, ZDHHC22, RP11-397E7.1, VPS13A, RP11-307L3.2, OR7E11P, AMD1P4, ZFAND6, AC008810.1, AL135745.1, SARDH, SYP, AK1, RPS12P21, SLC28A2, CTXND1, IKZF5, WNT9B, FFAR2, KCNC2, LGSN, GABRA2, RP4-781L3.1,
CEP57, AK3P2, SPATA17, RP4-663N10.2, PIK3CA, RP11-195F19.29, DICER1, GDI1, CALM1P2, STRC, NDUFB5P1, ADAMTSL2, DOC2B, TMEM191C, CCDC24, TMEM187, RNF222, RP11-100N21.1, NEMF, ELOCP33, CENATAC, RPL15P3, ZNF286B, MS4A10, FAM169BP,
GRAMD2A, HTR3B, ZNF638, ID3, PIAS1, SCN3B, ZNF283, ARID4A, RP11-329N22.2, ACBD4, ADAM29, SCGB2B2, PROM2, CTD-2192J16.15, ZNF969P, SMG1P4, SLC13A2, ZNG1E, ARID5A, RP11-170N16.2, AC016712.1, RAB36, UQCRHL, AC006014.8, NENFP2,
RP11-676M6.1, PNO1, ASB11, SLC67A1, ACER1, DAGLB, POPDC1, H2BW1, EEF1A1P6, DCDC2, MOGAT3, SLC25A42, RP11-611O2.2, HNRNPH1, SMIM14, LEP, OR13I1P, LONRF2, NBEAP1, ADCY1, RPL7P25, CAPZA1, RP11-793H13.10, HNRNPH3P1, CDON,
RP11-466F5.9, EEF1A1P9, RAB42, RP11-157L3.11, AC026248.1, PABIR2, CHURC1, RPL3P2, PAN3, CRCP, CCDC27, TAS2R4, RMND5B, KRT42P, RWDD3, LRRC36, RP11-58E21.1, CCDC40, AC063976.7, RPL7P6, SYDE2, INPP5A, RP11-215G15.4, FNIP1, STRN3,
AP000349.1, AP000349.2, NMNAT1, RP11-362F19.2, KIRREL3, RP11-267M23.6, SHE, FAM3B, RPL7P44, PTBP2, TAPBP, OR8B7P, RP3-455H14.1, EEF1A1P13, SLC51A, ZNF684, TF, GGT6, RP11-47I22.4, PIGR, ZNF843, FRMPD1, IQANK1, CHST6, ACOXL,
DNAJC22, ABCB5, TMEM150B, RP3-452M16.1, IPO5P1, HECW1, AQP6, TRPV3, PGBD5, CSNK1A1, CFAP74, GLB1L3, TMSB15B, SACK1E, CTD-2192J16.17, RPL7P1, C1orf167, CPAMD8, CTD-2021K4.1, NPHP1, ATP5MGP4, PRKN, TBC1D31, MUM1, RP4-701O16.5,
EEF1A1P4, AP4S1, RB1CC1, MAPRE2, SUSD3, RPL7P52, EXOSC6, KRT15, ATCAY, ZBTB3, JMJD1C, SEC14L6, SCRG1, TXNP7, RPL3P7, TRMT10B, CHURC1-FNTB, FUT9, GNG11, PODNL1, BRWD1, CHRNB4, RPL7P23, ANKRD10, SMOC1,
OTUD6A, IGHVIII-82, OTUB1, PRELID3A, CLN5, ESYT3, TSPAN10, MYOM1, C2orf92, SLC29A4, STAC2, KLHL6, HES2, A1BG, SSTR2, ALPI, RPS11P7, RPL7P9, G6PC2, HMGB1P39, GPR155, PPCS, LGI1, FMO3, IYD,
CEP126, HRG, RPS3AP6, RP11-69L16.5, RP1-40G4P.1, PDZD7, ATP6V1G2-DDX39B, PKN2, FRG2, CTC-543D15.1, RGPD1, FECHP1, STAG3L4, ZNF286A, CPT1C, ZNF101, DASS-161H22.6, MTND4LP7, GTF2IRD1, RNF180, ALPG, RP11-544A12.5, DMC1, AKTIP, TMEM52B
